Organism: Homo sapiens
Source: Enrichr library huMAP
Set type: proteins that physically interact with the named protein or belong to its complex
Resource: http://proteincomplexes.org/

Genes (17):
MRPS27 MRPS28 MRPS22 MRPS21 MRPS35 MRPS18B DAP3 MRPS2 MRPS17 MRPS26 MRPS7 MRPS14 MRPS9 MRPS23 MRPS25 MRPS11 MRPS33

Set: MRPS31
